SPso1L
Caenorhabditis elegans, WormBase anatomy annotations

Cell of socket of male copulatory spicule, post-embryonic pedigree B_gamma.pl.

Identifier: WBbt:0004958
Synonyms: B_gamma.pl
Parent terms: is a post-embryonic cell; is a SPsoL

Genes expressed here (1):
- dbl-1 (Protein dbl-1): WBPaper00003401
